Prochlorococcus marinus subsp. pastoris str. CCMP1986: curated Gene Ontology annotations
Source: UniProt-GOA
Evidence codes: EXP inferred from experiment; ISS sequence or structural similarity

carbonate dehydratase activity (molecular function, GO:0004089)
- csoS3 (Carboxysome shell carbonic anhydrase): enables, EXP PMID:14729686

protein homodimerization activity (molecular function, GO:0042803)
- hemF (Oxygen-dependent coproporphyrinogen-III oxidase): enables, ISS

ribulose-bisphosphate carboxylase activity (molecular function, GO:0016984)
- cbbL (Ribulose bisphosphate carboxylase large chain): enables, EXP PMID:22155772

transaldolase activity (molecular function, GO:0004801)
- tal (Transaldolase): enables, ISS

carboxysome (cellular component, GO:0031470)
- csoS1D (Carboxysome shell protein CsoS1D): located in, EXP PMID:22155772
- cbbL: located in, EXP PMID:22155772
- cbbS (Ribulose bisphosphate carboxylase small subunit): located in, EXP PMID:22155772
- csoS3: located in, EXP PMID:22155772
- csoS1 (Major carboxysome shell protein CsoS1): located in, EXP PMID:22155772
- csoS2 (Carboxysome assembly protein CsoS2): located in, EXP PMID:22155772

plasma membrane (cellular component, GO:0005886)
- fluC1 (Fluoride-specific ion channel FluC 1): located in, ISS

plasma membrane-derived thylakoid membrane (cellular component, GO:0031676)
- pcbA (Divinyl chlorophyll a/b light-harvesting protein PcbA): located in, EXP PMID:12944966
